GO term: high density lipoprotein particle mediated signaling
Species: Bos taurus
Database: Gene Ontology annotations
Description: The series of molecular signals mediated by the detection of high density lipoprotein particle.
Identifier: GO:0055097
Synonyms: high density lipoprotein mediated signalling; high density lipoprotein particle mediated signal transduction; high density lipoprotein particle-mediated signaling
Parent terms: is a lipoprotein particle mediated signaling; part of cellular response to high density lipoprotein particle stimulus
Aspect: biological process
Evidence codes: IEA electronic annotation

Genes annotated directly (1):
- SCARB1 (scavenger receptor class B member 1): involved in, IEA
